GOBP_POSITIVE_REGULATION_OF_IMMATURE_T_CELL_PROLIFERATION_IN_THYMUS
Mus musculus, MSigDB 2026.2.Mm, GO biological process

positive regulation of immature T cell proliferation in thymus

Exact source: GO:0033092

Members (5):
Bmi1 Foxp3 Il1a Il1b Shh
